# TG(14:1(9Z)/20:3n6/18:3(9Z,12Z,15Z))

Organism: Homo sapiens
Source: Harmonizome dataset HMDB Metabolites of Enzymes
Set type: metabolite
Association: protein-metabolite associations by manual literature curation
Measurement: association by literature curation

Genes (34):
- APOA1 (apolipoprotein A1)
- APOA4 (apolipoprotein A4)
- APOA5 (apolipoprotein A5)
- APOB (apolipoprotein B)
- APOC3 (apolipoprotein C3)
- APOE (apolipoprotein E)
- CD36 (CD36 molecule (CD36 blood group))
- CEL (carboxyl ester lipase)
- CES1 (carboxylesterase 1)
- CETP (cholesteryl ester transfer protein)
- CPT1A (carnitine palmitoyltransferase 1A)
- CPT1B (carnitine palmitoyltransferase 1B)
- CPT2 (carnitine palmitoyltransferase 2)
- DGAT1 (diacylglycerol O-acyltransferase 1)
- DGAT2 (diacylglycerol O-acyltransferase 2)
- LIPA (lipase A, lysosomal acid type)
- LIPC (lipase C, hepatic type)
- LIPE (lipase E, hormone sensitive type)
- LIPF (lipase F, gastric type)
- LIPG (lipase G, endothelial type)
- LPL (lipoprotein lipase)
- MGLL (monoglyceride lipase)
- MOGAT1 (monoacylglycerol O-acyltransferase 1)
- MOGAT2 (monoacylglycerol O-acyltransferase 2)
- MOGAT3 (monoacylglycerol O-acyltransferase 3)
- MTTP (microsomal triglyceride transfer protein)
- P4HB (prolyl 4-hydroxylase subunit beta)
- PLB1 (phospholipase B1)
- PNLIP (pancreatic lipase)
- PNLIPRP1 (pancreatic lipase related protein 1)
- PNLIPRP2 (pancreatic lipase related protein 2 (gene/pseudogene))
- PNPLA3 (patatin like domain 3, 1-acylglycerol-3-phosphate O-acyltransferase)
- PNPLA4 (patatin like domain 4, phospholipase and triacylglycerol lipase)
- SLC27A1 (solute carrier family 27 member 1)

Link: http://www.hmdb.ca/metabolites/HMDB48154
